# female germ cell nucleus

Organism: Homo sapiens
Source: miEAA, miRPathDB GO Cellular component mature

microRNAs (2):
hsa-miR-155-5p hsa-miR-8076
